Organism: Macaca mulatta
Source: Gene Ontology annotations
Aspect: molecular function
Evidence codes: IBA biological aspect of ancestor; IEA electronic annotation

Genes annotated directly (6):
- LOC100430938: enables, IBA; IEA
- TTLL7 (tubulin tyrosine ligase like 7): enables, IEA; IBA
- TTLL1 (TTL family tubulin polyglutamylase complex subunit L1): enables, IEA; IBA
- TTLL9 (tubulin tyrosine ligase like 9): enables, IEA; IBA
- TTLL4 (tubulin tyrosine ligase like 4): enables, IBA; IEA
- TTLL6 (tubulin tyrosine ligase like 6): enables, IBA; IEA

Genes annotated directly: enables, IBA (4):
TPGS1, TTLL11, TTLL5, TTLL2

GO term: tubulin-glutamic acid ligase activity
Catalysis of the posttranslational transfer of one or more glutamate residues to the gamma-carboxyl group(s) of one or more specific glutamate residues on a tubulin molecule.
Identifier: GO:0070740
Synonyms: tubulin glutamylase activity; tubulin-glutamate ligase activity
Parent terms: is a protein-glutamic acid ligase activity
